Set: mitotic DNA damage checkpoint signaling
Species: Homo sapiens
Database: Harmonizome dataset GO Biological Process Annotations 2023
Description: A mitotic cell cycle checkpoint that detects and negatively regulates progression through the cell cycle in response to DNA damage. (Gene Ontology, GO_0044773)
Link: http://amigo.geneontology.org/amigo/term/GO_0044773
Set type: biological process
Association: gene-biological process associations from curated gene annotations
Measurement: association by literature curation

Genes (57):
- ABRAXAS1 (abraxas 1, BRCA1 A complex subunit)
- ATF2 (activating transcription factor 2)
- ATM (ATM serine/threonine kinase)
- BABAM1 (BRISC and BRCA1 A complex member 1)
- BABAM2 (BRISC and BRCA1 A complex member 2)
- BLM (BLM RecQ like helicase)
- BRCA1 (BRCA1 DNA repair associated)
- BRSK1 (BR serine/threonine kinase 1)
- CCND1 (cyclin D1)
- CDC14B (cell division cycle 14B)
- CDK1 (cyclin dependent kinase 1)
- CDK2 (cyclin dependent kinase 2)
- CDK5RAP3 (CDK5 regulatory subunit associated protein 3)
- CDKN1A (cyclin dependent kinase inhibitor 1A)
- CHEK1 (checkpoint kinase 1)
- CHEK2 (checkpoint kinase 2)
- CLSPN (claspin)
- DEPDC1B (DEP domain containing 1B)
- DONSON (DNA replication fork stabilization factor DONSON)
- EME1 (essential meiotic structure-specific endonuclease 1)
- EME2 (essential meiotic structure-specific endonuclease subunit 2)
- FANCD2 (FA complementation group D2)
- FBXO31 (F-box protein 31)
- FOXN3 (forkhead box N3)
- FZR1 (fizzy and cell division cycle 20 related 1)
- HUS1 (HUS1 checkpoint clamp component)
- HUS1B (HUS1 checkpoint clamp component B)
- MDC1 (mediator of DNA damage checkpoint 1)
- MRE11 (MRE11 double strand break repair nuclease)
- MRNIP (MRN complex interacting protein)
- MUS81 (MUS81 structure-specific endonuclease subunit)
- NBN (nibrin)
- NEK11 (NIMA related kinase 11)
- NOP53 (NOP53 ribosome biogenesis factor)
- PLK1 (polo like kinase 1)
- PRKDC (protein kinase, DNA-activated, catalytic subunit)
- RAD17 (RAD17 checkpoint clamp loader component)
- RAD9A (RAD9 checkpoint clamp component A)
- RAD9B (RAD9 checkpoint clamp component B)
- RFWD3 (ring finger and WD repeat domain 3)
- RINT1 (RAD50 interactor 1)
- RPA2 (replication protein A2)
- RPS27L (ribosomal protein S27 like)
- SDE2 (spliceosome associated SDE2)
- STK33 (serine/threonine kinase 33)
- TAOK1 (TAO kinase 1)
- TAOK2 (TAO kinase 2)
- TAOK3 (TAO kinase 3)
- TICRR (TOPBP1 interacting checkpoint and replication regulator)
- TIPIN (TIMELESS interacting protein)
- TNFSF13B (TNF superfamily member 13b)
- TOPBP1 (DNA topoisomerase II binding protein 1)
- TP53 (tumor protein p53)
- TRIM39 (tripartite motif containing 39)
- UIMC1 (ubiquitin interaction motif containing 1)
- WAC (WW domain containing adaptor with coiled-coil)
- ZNF830 (zinc finger protein 830)
